quinate 3-dehydrogenase (NAD+) activity
Aspergillus nidulans FGSC A4, Gene Ontology annotations

Catalysis of the reaction: (-)-quinate + NAD+ = (-)-3-dehydroquinate + NADH + H+.

Identifier: GO:0030266
Synonyms: quinate:NAD 3-oxidoreductase activity; quinate:NAD(+) 3-oxidoreductase activity
Parent terms: is a oxidoreductase activity, acting on the CH-OH group of donors, NAD or NADP as acceptor
Aspect: molecular function
Evidence codes: IDA direct assay; IEA electronic annotation

Genes annotated directly (1):
- qutB: enables, IDA PMID:7049157; IEA
